Term: deafness-dystonia-optic neuronopathy syndrome
Species: Homo sapiens
Database: DISEASES (Jensen lab), knowledge channel; confidence from 1 to 5
Description: A mitochondrial metabolism disease that is characterized by hearing loss that begins early in life, problems with movement, impaired vision, and behavior problems, and has material basis in mutations in the TIMM8A gene resulting in abnormal protein transport within the mitochondria.
Identifier: DOID:0050757
Synonyms: DDP; DDS; deafness (DFN-1) dystonia, mental deficiency and blindness; deafness-dystonia-optic atrophy syndrome; deafness dystonia syndrome; Jensen syndrome
Parent terms: is a cortical deafness; is a intellectual disability; is a dementia; is a syndrome; is a dystonia; is a optic atrophy; is a mitochondrial metabolism disease; is a Deaf-Blind Disorders

Genes annotated directly (1):
- TIMM8A (translocase of inner mitochondrial membrane 8A): confidence 5, MedlinePlus
